positive regulation of protein localization to adherens junction
Macaca mulatta, Gene Ontology annotations

Any process that activates or increases the frequency, rate or extent of protein localization to adherens junction. An adherens junction is a cell-cell junction composed of the epithelial cadherin-catenin complex at which the cytoplasmic face of the plasma membrane is attached to actin filaments.

Identifier: GO:1904704
Synonyms: positive regulation of protein localisation in cell-cell adherens junction; positive regulation of protein localisation to cell-cell adherens junction; positive regulation of protein localization in cell-cell adherens junction; up regulation of protein localisation in cell-cell adherens junction; up regulation of protein localisation to cell-cell adherens junction; up regulation of protein localization in cell-cell adherens junction
Parent terms: is a positive regulation of protein localization to cell-cell junction; is a regulation of protein localization to adherens junction
Regulates: positively regulates protein localization to adherens junction
Aspect: biological process
Evidence codes: IEA electronic annotation

Genes annotated directly (1):
- DSG3 (desmoglein 3): involved in, IEA
